VSTM2A (Homo sapiens): relations recorded in MSigDB transcription factor motif sets

VSTM2A has its expression controlled by FOXF2; FOXO4; GATA1; LMO2; POU2F1; REPIN1; TCF12.